Transcription factor: ZNF66 (zinc finger protein 66)
Species: Homo sapiens
Database: ChEA3 tissue library, osteoblast
Content: genes co-expressed with the factor in samples of this tissue

Co-expressed genes (300):
SLC22A9, AICDA, CTD-2062F14.2, SEC63P2, RPL21P135, GPR85, C16orf54, RP11-217O12.1, SLITRK2, OR10J3, CRB1, FAM110D, RP1-296G17.3, RP11-1396O13.2, UGT1A10, RP11-38O23.4, OR10Y1P, CELF4, CD3G, CELF5, OR7C2, PAX6, PAX5, DNAJB5P1, TMEM132C,
LRAT, SMIM8, RP1-223H12.5, RP11-1281K21.1, FEM1AP3, SERPINB10, CPA3, NCR1, APIP, SLC25A48, CEACAMP9, ADRB1, TCN1, MRPL15P1, TATDN3, HNRNPA1P3, PPIAL4G, RP11-641C17.4, B3GALT1, CCK, RP5-1055C14.6, NOVA2, CTD-2026D20.3, POU2F3, RTL4,
SLC25A53, RP11-241F15.1, IMMP1L, COX16, IGHD, CLK3P2, COA6, COMMD8, H3C8, IL22RA2, MRPL50, SMC1B, FAM24A, RIDA, DYNLT2B, RPL23AP36, AC010150.1, LY96, CRIPT, OR4F17, CRYBA1, OLFM3, IL23R, KCNJ16, RPA2P2,
SSX2, WNT10A, PRR34, PIGFP2, TAAR4P, IGLV2-23, GCNT1P5, OR7E156P, TCERG1L, RGS6, L3MBTL4, IFTAP, MRPL36, OR1E3, RP11-693I21.1, RPL19P18, RP11-583F24.3, OR1I1, OTOP2, AC004022.8, PRAMEF33, OR1D3P, LCN15, GSTA9P, GAPDHP51,
DNAAF2, UGT2B27P, TUBB8P4, SIGLEC22P, RP11-690D19.1, RP11-398J16.1, CFAP141, RP11-263C16.2, KIAA1210, VCF2, TEX47, OR2T35, SS18L2, PRAP1, AMMECR1LP1, PKP4P1, TEX101, RP11-123C21.1, OR5M13P, GSG1L2, PRSS29P, RP11-38O14.5, RP11-358D17.1, RNF19BPY, SERPINA2,
KRTAP4-4, CTD-2396E7.7, LL22NC03-88E1.17, KRTAP10-2, ADGRE1, RP11-247I13.6, RP11-106D4.3, OR4F15, STPG4, IGLV6-57, OR7A15P, RAB28P1, OR7E145P, IGHV1-3, PRR23C, RP11-759A9.2, BCL9P1, GNG10, GUCA2B, RPS23P6, ADAM2, CETN1, TMPRSS11E, RP11-496B10.1, UBE2WP1,
DNAJC19, TRAJ16, RP11-580P21.1, UQCC5, OR5BD1P, MTCO3P20, ZNF965P, NPM1P11, OR51A8P, RP11-844G16.1, RP11-521C20.1, RPL7P61, TRAJ42, OSBPL9P4, CYP4F44P, AC009541.1, RP11-107P7.6, RP11-515C16.1, UGT2B28, CMC1, GOLGA5P1, RP11-630H24.3, SOX14, OR4A5, RP11-427E4.1,
AF228730.5, DHFRP2, KRT18P43, RP11-399L7.3, RP11-463J7.3, RPSAP65, AC009892.2, AC079907.1, AC138623.1, BCRP6, CTB-49A3.1, DUXAP3, FLT1P1, MED13P1, MTND1P17, OR4A21P, RBMY1F, RHAG, RP11-104D21.2, RP11-10F11.3, RP11-12N13.2, RP11-191L9.5, RP11-368M16.8, RP11-393B14.2, RP11-424I3.1,
RP11-488I4.2, RP11-507F16.1, RP11-812E19.13, RPL12P5, ELOCP12, ELOCP6, TRAPPC2P7, TRBV7-7, VN1R65P, HMGN2P22, LOC401913, RP11-158I3.1, RP5-1128N12.2, KLLN, GU182352.1, OR6C64P, RP1-101K10.4, RP11-134L4.2, RP11-404F10.5, INSM2, MTCYBP29, CTD-2037K23.1, DEFB105A, KLK2, MARK2P5,
FAM30B, GCSH, RBMY1J, OAZ3, RP11-546M4.1, LHX3, HMX2, FRG2IP, OR4C7P, RP11-3K16.1, RP11-639F1.2, AC006326.3, RP11-98P2.1, PTRH2, KRT126P, NANOGP1, OR2W5, RP3-344J20.3, MTCO2P31, HBA1, AC073476.1, TARM1, DEFB118, GTF2F2, TRPM6,
IGKV1D-17, RP11-229C3.4, TSLIG1, DSCR4, SV2C, RP11-169D4.3, LGALS7, TEX13D, LCE1E, MTATP6P9, RP11-716D19.1, RND1, ANAPC10, RP11-662I13.1, CTB-70D19.1, SLC22A10, LGALS4, RNASEH2B, TCEAL5, RP11-229P13.2, CKS1BP7, RP11-321E2.8, RP11-321E2.9, TPRKB, RP11-380D15.2,
POTEM, OR4C48P, RP11-432M8.9, CTD-2014B16.1, LYZL2, SEMG2, MSMB, DOCK8-AS1, BICDL1, DEFB4B, AC010412.1, AC022405.1, SNX18P23, RP1-249H1.3, RP11-218F4.2, ZNF648, C19orf81, PNLIPRP2, CTB-25J19.1, RPS23P1, EEF1AKMT2, CTC-422A18.1, RP11-549A6.1, H2AC18, SUB1
